Organism: Homo sapiens
Source: miEAA, NPInter mature

microRNAs (5):
hsa-miR-300, hsa-miR-381-3p, hsa-miR-520f-3p, hsa-miR-299-3p, hsa-miR-1197

microRNA set: NONHSAG003063
